microRNA set: GCUCUGG
Species: Gallus gallus
Database: miEAA, miRBase Seed family mature

microRNAs (1):
- gga-miR-6647-5p
